Organism: Homo sapiens
Source: GenCC gene-disease validity submissions

Genes (1):
- CFAP54 (cilia and flagella associated protein 54): strong (autosomal recessive, ClinGen) PMID:20421426 PMID:23715323

Disease: ciliary dyskinesia, primary, 54
Identifier: MONDO:0100607
